Organism: Homo sapiens
Source: Gene Ontology annotations
Aspect: biological process
Evidence codes: IDA direct assay; ISS sequence or structural similarity

Genes annotated directly (4):
- INSR (insulin receptor): involved in, ISS (occurs in cerebral cortex neuron; part of insulin receptor signaling pathway; occurs in extracellular region; has input ComplexPortal:CPX-1134; has output APP) PMID:19406747
- BNIP3 (BCL2 interacting protein 3): involved in, IDA PMID:20436456
- TNF (tumor necrosis factor): involved in, IDA PMID:12813029
- IGF1R (insulin like growth factor 1 receptor): involved in, ISS (occurs in cerebral cortex neuron; part of insulin receptor signaling pathway; occurs in extracellular region; has input ComplexPortal:CPX-1134; has output APP) PMID:19406747

Further genes annotated to more specific terms (32):
IRGM, AURKB, CARMIL2, CRACD, SMCR8, SLN, STMN2, TOM1, ACTN2, PRR3, JMJD4, FYCO1, NES, SPAST, SETX, KATNB1, CARMIL1, PDXP, TRPV4, PLEK, PPP1CA, F2RL1, UVRAG, ADRB2, PPP1R10,
WNK1, WASHC2C, CALCOCO2, VIL1, CFL1, SEMA5A, CFL2

GO term: positive regulation of protein-containing complex disassembly
Any process that activates or increases the frequency, rate or extent of protein complex disassembly, the disaggregation of a protein complex into its constituent components.
Identifier: GO:0043243
Synonyms: up regulation of protein complex disassembly; up-regulation of protein complex disassembly; upregulation of protein complex disassembly
Parent terms: is a regulation of protein-containing complex disassembly; is a positive regulation of cellular component organization
Regulates: positively regulates protein-containing complex disassembly
Child terms with annotated genes: positive regulation of translational termination (1); positive regulation of termination of DNA-templated transcription (5); positive regulation of autophagosome maturation (7); positive regulation of protein depolymerization (19)
